microRNA set: platelet dense granule lumen (GO:0031089)
Species: Homo sapiens
Database: miEAA, GO Annotations indirect mature

microRNAs (228):
hsa-let-7e-5p hsa-miR-1-3p hsa-miR-103a-2-5p hsa-miR-103a-3p hsa-miR-106a-5p hsa-miR-106b-5p hsa-miR-1183 hsa-miR-1226-3p hsa-miR-1227-3p hsa-miR-1237-3p hsa-miR-124-3p hsa-miR-1252-5p hsa-miR-125a-3p hsa-miR-1260b hsa-miR-1273h-3p hsa-miR-130b-5p hsa-miR-1343-5p hsa-miR-141-5p hsa-miR-142-3p hsa-miR-145-5p hsa-miR-146a-5p hsa-miR-146b-5p hsa-miR-150-5p hsa-miR-151a-5p hsa-miR-151b
hsa-miR-155-5p hsa-miR-15a-5p hsa-miR-15b-5p hsa-miR-16-5p hsa-miR-17-3p hsa-miR-17-5p hsa-miR-181a-5p hsa-miR-181b-5p hsa-miR-181c-5p hsa-miR-181d-5p hsa-miR-183-3p hsa-miR-186-3p hsa-miR-18a-5p hsa-miR-18b-5p hsa-miR-195-5p hsa-miR-198 hsa-miR-203b-3p hsa-miR-204-3p hsa-miR-20a-5p hsa-miR-20b-3p hsa-miR-20b-5p hsa-miR-21-5p hsa-miR-221-3p hsa-miR-222-3p hsa-miR-2276-3p
hsa-miR-2467-3p hsa-miR-26b-3p hsa-miR-296-3p hsa-miR-302a-3p hsa-miR-302b-3p hsa-miR-302c-3p hsa-miR-302d-3p hsa-miR-302e hsa-miR-30a-5p hsa-miR-30b-5p hsa-miR-30c-2-3p hsa-miR-30c-5p hsa-miR-30d-5p hsa-miR-30e-5p hsa-miR-3125 hsa-miR-3127-3p hsa-miR-3141 hsa-miR-3143 hsa-miR-3158-5p hsa-miR-3181 hsa-miR-335-5p hsa-miR-342-3p hsa-miR-34a-5p hsa-miR-3614-3p hsa-miR-3678-3p
hsa-miR-3683 hsa-miR-3689d hsa-miR-372-3p hsa-miR-373-3p hsa-miR-375-3p hsa-miR-378a-5p hsa-miR-3907 hsa-miR-3916 hsa-miR-3934-3p hsa-miR-3934-5p hsa-miR-3944-3p hsa-miR-3974 hsa-miR-423-5p hsa-miR-424-5p hsa-miR-4255 hsa-miR-4262 hsa-miR-4282 hsa-miR-4287 hsa-miR-4292 hsa-miR-4297 hsa-miR-4299 hsa-miR-4308 hsa-miR-4317 hsa-miR-4328 hsa-miR-433-3p
hsa-miR-4433a-3p hsa-miR-4456 hsa-miR-4476 hsa-miR-4524a-5p hsa-miR-4524b-5p hsa-miR-4533 hsa-miR-4646-5p hsa-miR-4670-3p hsa-miR-4685-3p hsa-miR-4685-5p hsa-miR-4691-5p hsa-miR-4708-3p hsa-miR-4727-5p hsa-miR-4729 hsa-miR-4735-3p hsa-miR-4743-5p hsa-miR-4750-5p hsa-miR-4768-3p hsa-miR-4772-3p hsa-miR-4779 hsa-miR-4785 hsa-miR-484 hsa-miR-486-3p hsa-miR-493-3p hsa-miR-497-5p
hsa-miR-5001-3p hsa-miR-503-5p hsa-miR-5088-3p hsa-miR-512-3p hsa-miR-513b-5p hsa-miR-5192 hsa-miR-519d-3p hsa-miR-520a-3p hsa-miR-520b-3p hsa-miR-520c-3p hsa-miR-520d-3p hsa-miR-520d-5p hsa-miR-520e-3p hsa-miR-520g-3p hsa-miR-520h hsa-miR-524-5p hsa-miR-526b-3p hsa-miR-543 hsa-miR-544a hsa-miR-548a-5p hsa-miR-548ab hsa-miR-548ac hsa-miR-548ad-5p hsa-miR-548ae-5p hsa-miR-548ak
hsa-miR-548am-5p hsa-miR-548ap-5p hsa-miR-548aq-5p hsa-miR-548ar-5p hsa-miR-548as-5p hsa-miR-548au-5p hsa-miR-548av-5p hsa-miR-548ay-5p hsa-miR-548b-5p hsa-miR-548bb-3p hsa-miR-548bb-5p hsa-miR-548c-5p hsa-miR-548d-3p hsa-miR-548d-5p hsa-miR-548h-3p hsa-miR-548h-5p hsa-miR-548i hsa-miR-548j-5p hsa-miR-548k hsa-miR-548l hsa-miR-548o-5p hsa-miR-548q hsa-miR-548w hsa-miR-548y hsa-miR-548z
hsa-miR-5581-5p hsa-miR-559 hsa-miR-577 hsa-miR-580-3p hsa-miR-589-5p hsa-miR-596 hsa-miR-6073 hsa-miR-6126 hsa-miR-613 hsa-miR-616-3p hsa-miR-640 hsa-miR-646 hsa-miR-6499-3p hsa-miR-664a-3p hsa-miR-671-5p hsa-miR-6716-5p hsa-miR-6738-3p hsa-miR-6749-3p hsa-miR-6756-3p hsa-miR-6758-5p hsa-miR-6768-5p hsa-miR-6778-3p hsa-miR-6790-3p hsa-miR-6791-3p hsa-miR-6791-5p
hsa-miR-6792-3p hsa-miR-6821-3p hsa-miR-6827-5p hsa-miR-6829-3p hsa-miR-6836-3p hsa-miR-6837-5p hsa-miR-6838-5p hsa-miR-6851-5p hsa-miR-6856-5p hsa-miR-6859-5p hsa-miR-6864-5p hsa-miR-6869-5p hsa-miR-6876-5p hsa-miR-7-5p hsa-miR-7112-5p hsa-miR-7113-5p hsa-miR-7153-5p hsa-miR-7154-5p hsa-miR-764 hsa-miR-765 hsa-miR-769-3p hsa-miR-7978 hsa-miR-802 hsa-miR-8054 hsa-miR-8060
hsa-miR-92b-3p hsa-miR-93-5p hsa-miR-939-5p
